# Large vessel vasculitis

Organism: Homo sapiens
Source: Human Phenotype Ontology gene annotations

A type of vasculitis (inflammation of blood vessel walls) affecting large arteries such as the aorta and branches of the aorta.

Genes with this phenotype in their diseases (2):
- WAS (WASP actin nucleation promoting factor): Wiskott-Aldrich syndrome (OMIM:301000)
- NOD2 (nucleotide binding oligomerization domain containing 2): Blau syndrome (ORPHA:90340, occasional)

Identifier: HP:0005310
Parent terms: is a Vasculitis by anatomical site
